identical protein binding
Xenopus laevis, Gene Ontology annotations

Binding to an identical protein or proteins.

Identifier: GO:0042802
Synonyms: isoform-specific homophilic binding
Parent terms: is a protein binding
Child terms with annotated genes: protein homodimerization activity (88)
Aspect: molecular function
Evidence codes: IDA direct assay; IEA electronic annotation; IPI physical interaction; ISS sequence or structural similarity

Genes annotated directly (16):
- dvl2.L (dishevelled segment polarity protein 2 L homeolog): enables, IPI with dvl2.L PMID:10698942
- elavl2.L (ELAV like neuron-specific RNA binding protein 2 L homeolog): enables, IPI with elavl2.L PMID:16930598
- flrt3.S (fibronectin leucine rich transmembrane protein 3 S homeolog): enables, IPI with flrt3.S PMID:16440004
- ikbkb.L (inhibitor of kappa light polypeptide gene enhancer in B-cells, kinase beta L homeolog): enables, IPI with ikbkb.L PMID:21423167
- lnpk.L (lunapark, ER junction formation factor L homeolog): enables, IDA PMID:27619977; IEA
- mad2l2.S (mitotic arrest deficient 2 like 2 S homeolog): enables, IDA PMID:11459825
- nap1l1.S (nucleosome assembly protein 1 like 1 S homeolog): enables, IPI with nap1l1.S PMID:16982648
- npm1.S (nucleophosmin (nucleolar phosphoprotein B23, numatrin) S homeolog): enables, IPI with UniProtKB:P07222 PMID:15576029; IEA
- olfml3.L (olfactomedin like 3 L homeolog): enables, IPI with olfml3.L PMID:18775317
- pabpn1l.L (poly(A) binding protein, nuclear 1-like (cytoplasmic) L homeolog): enables, IPI with pabpn1l.L PMID:18824697
- pcm1.L (pericentriolar material 1 L homeolog): enables, IPI with pcm1.L PMID:12571289
- qki.S (QKI, KH domain containing, RNA binding S homeolog): enables, IDA PMID:9303534
- rlim.S (ring finger protein, LIM domain interacting S homeolog): enables, IPI with rlim.S PMID:12874135
- ttr.L (transthyretin L homeolog): enables, IPI with ttr.L PMID:11080066; IEA
- vcp.S (valosin containing protein S homeolog): enables, IPI with vcp.S PMID:2140770
- wee1.S (WEE1 G2 checkpoint kinase S homeolog): enables, IPI with wee1.S PMID:17360425

Genes annotated directly: enables, IEA (63):
tyr.S, pld6.S, sqstm1.L, nampt.L, tmem38b.L, npm1.L, nectin3.L, sumf1.L, tfg.L, bnip3l.L, sgtb.L, prdm6.S, rprd1b.S, appl1.S, vwa2.S, tpcn1.L, nampt.S, rprd1b.L, tmem38a.L, XB5904899.L, mdm2.S, tmem38b.S, cda.S, epm2a.L, appl1.L,
bnip3.S, mdm2.L, lnx2.L, trim32.L, myom1.S, cda.L, was.S, nectin3.S, castor1.L, tmem38a.S, syne1.L, castor2.L, cep57l1.L, myom1.L, znf235.L, znf585b.L, sat2.L, lnx2.S, dctpp1.L, gopc.S, cep57.S, grpel1.L, sgtb.S, sgta.S, was.L,
gopc.L, cep57.L, znf81.S, tfg.S, trip13.L, prdm6.L, znf585b.S, smad2.L, dgcr8.L, bnip3.L, castor2.S, sumf2.L, lnpk.S

Genes annotated directly: enables, ISS (14):
agr2.L, prmt1.S, mul1.L, nap1l1.L, sanbr.L, cs.L, prmt1.L, ddi2.L, nudt21.L, agr2.S, tpm1.L, nt5c2.L, cybrd1.L, rlim.L

Shown not to apply (2):
- elavl1.L (ELAV like RNA binding protein 1 L homeolog): enables, IDA PMID:16930598
- elavl1.S (ELAV like RNA binding protein 1 S homeolog): enables, ISS

Further genes annotated to more specific terms (85):
- cisd2.L (CDGSH iron sulfur domain 2 L homeolog)
- gdf3.S (growth differentiation factor 3 S homeolog)
- rag1.S (recombination activating gene 1 S homeolog)
- cenpf.L (centromere protein F L homeolog)
- stk10.S (serine/threonine kinase 10 S homeolog)
- dst.L (dystonin L homeolog)
- blm.S (Bloom syndrome RecQ like helicase S homeolog)
- terf2.L (telomeric repeat binding factor 2 L homeolog)
- rabl3.S (RAB, member of RAS oncogene family-like 3 S homeolog)
- rnf8.L (ring finger protein 8, E3 ubiquitin protein ligase L homeolog)
- dgkd.S (diacylglycerol kinase delta S homeolog)
- nudt16.L (nudix hydrolase 16 L homeolog)
- terf1.L (telomeric repeat binding factor (NIMA-interacting) 1 L homeolog)
- jam3.L (junctional adhesion molecule 3 L homeolog)
- coq9.L (coenzyme Q9 L homeolog)
- tesc.L (tescalcin L homeolog)
- acod1.L (aconitate decarboxylase 1 L homeolog)
- mgat4a.L (alpha-1,3-mannosyl-glycoprotein 4-beta-N-acetylglucosaminyltransferase A L homeolog)
- wnt11b.L (wingless-type MMTV integration site family, member 11B L homeolog)
- gpd1l.L (glycerol-3-phosphate dehydrogenase 1 like L homeolog)
- cpq.L (carboxypeptidase Q L homeolog)
- dgkd.L (diacylglycerol kinase delta L homeolog)
- nadk2.S (NAD kinase 2, mitochondrial S homeolog)
- gdnf.L (glial cell derived neurotrophic factor L homeolog)
- terf2.S (telomeric repeat binding factor 2 S homeolog)
- hpd.L (4-hydroxyphenylpyruvate dioxygenase L homeolog)
- sephs1.L (selenophosphate synthetase 1 L homeolog)
- mff.L (mitochondrial fission factor L homeolog)
- hip1r.L (huntingtin interacting protein 1 related L homeolog)
- fkbp1a.L (FKBP prolyl isomerase 1A L homeolog)
- hspb8.S (heat shock protein family B (small) member 8 S homeolog)
- mid1.L (midline 1 L homeolog)
- miga1.L (mitoguardin 1 L homeolog)
- ern1.L (endoplasmic reticulum to nucleus signaling 1 L homeolog)
- acod1lb.L (aconitate decarboxylase 1 like gene b L homeolog)
- prps2.L (phosphoribosyl pyrophosphate synthetase 2 L homeolog)
- thra.L (thyroid hormone receptor alpha L homeolog)
- hspb8.L (heat shock protein family B (small) member 8 L homeolog)
- cisd2.S (CDGSH iron sulfur domain 2 S homeolog)
- fzd4.S (frizzled class receptor 4 S homeolog)
- rbpms2.L (RNA binding protein with multiple splicing 2 L homeolog)
- hip1.S (huntingtin interacting protein 1 S homeolog)
- qtrt2.L (queuine tRNA-ribosyltransferase accessory subunit 2 L homeolog)
- tarbp2.L (TARBP2 subunit of RISC loading complex L homeolog)
- actn1.S (actinin alpha 1 S homeolog)
- mff.S (mitochondrial fission factor S homeolog)
- coq9.S (coenzyme Q9 S homeolog)
- ern2.L (endoplasmic reticulum to nucleus signaling 2 L homeolog)
- hnf1b.S (HNF1 homeobox B S homeolog)
- grpel2.L (GrpE like 2, mitochondrial L homeolog)
- fmr1.S (fragile X messenger ribonucleoprotein 1 S homeolog)
- fxr1.S (FMR1 autosomal homolog 1 S homeolog)
- tpr.S (translocated promoter region, nuclear basket protein S homeolog)
- chuk.S (component of inhibitor of nuclear factor kappa B kinase complex S homeolog)
- ern2.S (endoplasmic reticulum to nucleus signaling 2 S homeolog)
- hes2.L (hes family bHLH transcription factor 2 L homeolog)
- tpi1.S (triosephosphate isomerase 1 S homeolog)
- miga2.L (mitoguardin 2 L homeolog)
- stat3.L (signal transducer and activator of transcription 3 gene 1 L homeolog)
- rnf8.S (ring finger protein 8, E3 ubiquitin protein ligase S homeolog)
- fxr1.L (FMR1 autosomal homolog 1 L homeolog)
- fmr1.L (fragile X messenger ribonucleoprotein 1 L homeolog)
- gss.L (glutathione synthetase L homeolog)
- exd1.L (exonuclease 3'-5' domain containing 1 L homeolog)
- golga5.L (golgin A5 L homeolog)
- actn1.L (actinin alpha 1 L homeolog)
- gpd1.L (glycerol-3-phosphate dehydrogenase 1 L homeolog)
- ern1.S (endoplasmic reticulum to nucleus signaling 1 S homeolog)
- map3k10.L (mitogen-activated protein kinase kinase kinase 10 L homeolog)
- uba5.S (ubiquitin like modifier activating enzyme 5 S homeolog)
- tarbp2.S (TARBP2 subunit of RISC loading complex S homeolog)
- hpd-like.2.L (4-hydroxyphenylpyruvate dioxygenase like gene 2 L homeolog)
- nr6a1.S (nuclear receptor subfamily 6 group A member 1 S homeolog)
- rag1.L (recombination activating gene 1 L homeolog)
- thra.S (thyroid hormone receptor alpha S homeolog)
- rbpms2.S (RNA binding protein with multiple splicing 2 S homeolog)
- jam3.S (junctional adhesion molecule 3 S homeolog)
- hip1r.S (huntingtin interacting protein 1 related S homeolog)
- grpel2.S (GrpE like 2, mitochondrial S homeolog)
- stat3.2.L (signal transducer and activator of transcription 3, gene 2 L homeolog)
- vapb.S (VAMP (vesicle-associated membrane protein)-associated protein B and C S homeolog)
- pdcd6.L (programmed cell death 6 L homeolog)
- parp1.L (poly(ADP-ribose) polymerase 1 L homeolog)
- axin1.L (axin 1 L homeolog)
- hey1.S (hes related family bHLH transcription factor with YRPW motif 1 S homeolog)
